GO term: mannose-6-phosphate isomerase activity
Species: Bos taurus
Database: Gene Ontology annotations
Description: Catalysis of the reaction: D-mannose 6-phosphate = D-fructose 6-phosphate.
Identifier: GO:0004476
Parent terms: is a intramolecular oxidoreductase activity, interconverting aldoses and ketoses
Aspect: molecular function
Evidence codes: IBA biological aspect of ancestor; IEA electronic annotation; ISS sequence or structural similarity

Genes annotated directly (1):
- MPI (mannose phosphate isomerase): enables, IEA; ISS; IBA
